Organism: Homo sapiens
Source: Harmonizome dataset DisGeNET Gene-Disease Associations
Set type: disease
Association: gene-disease associations curated from genetic association studies
Measurement: genetic association by data aggregation from genome-wide association and other genetic association studies

Genes (16):
CD244, CIITA, FGF23, IL10, KYNU, MPZ, NFKBIL1, NODAL, PADI4, PLG, PPP1R21, PTPN22, SLC22A4, SLC35A2, SUZ12, TSC1

Set: Abnormality Of The Respiratory System
An abnormality of the respiratory system, which include the airways, lungs, and the respiratory muscles. (Human Phenotype Ontology, HP_0002086)
Link: https://www.disgenet.org/browser/0/1/0/C4018871
